Organism: Homo sapiens
Source: DSigDB
Evidence: approved drug, PubChem bioassay activity

Targets (5):
- PRKAR2B (protein kinase cAMP-dependent type II regulatory subunit beta)
- PRKACB (protein kinase cAMP-activated catalytic subunit beta)
- SLC12A3 (solute carrier family 12 member 3)
- CA2 (carbonic anhydrase 2)
- CA1 (carbonic anhydrase 1)

Compound: QUINETHAZONE
